Organism: Pseudomonas aeruginosa PAO1
Source: Gene Ontology annotations
Aspect: molecular function
Evidence codes: IBA biological aspect of ancestor

Genes annotated directly (1):
- PA0574 (hypothetical protein): enables, IBA

GO term: protein adenylylhydrolase activity
Catalysis of the reaction: adenylyl-protein+ H2O = adenylate + protein; mediates the removal of an adenylyl (adenosine 5'-monophosphate; AMP group) from specific residues of target proteins.
Identifier: GO:0044603
Synonyms: protein deAMPylase activity; protein deAMPylation activity
Parent terms: is a phosphoric diester hydrolase activity; is a catalytic activity, acting on a protein
